Gene set: filopodium
Species: Homo sapiens
Database: Harmonizome dataset GO Cellular Component Annotations 2015
Description: Thin, stiff protrusion extended by the leading edge of a motile cell such as a crawling fibroblast or amoeba, or an axonal or dendritic growth cone, or a dendritic shaft. (Gene Ontology, GO_0030175)
Link: http://amigo.geneontology.org/amigo/term/GO:0030175
Set type: cellular component

Genes (57):
- RDX (radixin)
- ACP3 (acid phosphatase 3)
- DNALI1 (dynein axonemal light intermediate chain 1)
- BAIAP2 (BAR/IMD domain containing adaptor protein 2)
- CXADR (CXADR cell adhesion molecule)
- GPM6A (glycoprotein M6A)
- MSN (moesin)
- ITGA6 (integrin subunit alpha 6)
- MYO1G (myosin IG)
- ACTN2 (actinin alpha 2)
- RAPH1 (Ras association (RalGDS/AF-6) and pleckstrin homology domains 1)
- UTRN (utrophin)
- MYO1B (myosin IB)
- FARP1 (FERM, ARH/RhoGEF and pleckstrin domain protein 1)
- LCP1 (lymphocyte cytosolic protein 1)
- CDK5 (cyclin dependent kinase 5)
- INPPL1 (inositol polyphosphate phosphatase like 1)
- B4GALT1 (beta-1,4-galactosyltransferase 1)
- ERMN (ermin)
- RIPOR2 (RHO family interacting cell polarization regulator 2)
- ENAH (ENAH actin regulator)
- EZR (ezrin)
- EPHA4 (EPH receptor A4)
- UBE2Q1 (ubiquitin conjugating enzyme E2 Q1)
- DMD (dystrophin)
- FGF13 (fibroblast growth factor 13)
- ITGB1 (integrin subunit beta 1)
- IGF2BP1 (insulin like growth factor 2 mRNA binding protein 1)
- CD302 (CD302 molecule)
- PDPN (podoplanin)
- ARL4C (ARF like GTPase 4C)
- NHERF1 (NHERF family PDZ scaffold protein 1)
- FGD4 (FYVE, RhoGEF and PH domain containing 4)
- ABI2 (abl interactor 2)
- NGDN (neuroguidin)
- TIAM2 (TIAM Rac1 associated GEF 2)
- LY6G6D (lymphocyte antigen 6 family member G6D)
- TWF1 (twinfilin actin binding protein 1)
- VIL1 (villin 1)
- RUFY3 (RUN and FYVE domain containing 3)
- FAT1 (FAT atypical cadherin 1)
- PODXL (podocalyxin like)
- PPP1R9B (protein phosphatase 1 regulatory subunit 9B)
- SPATA13 (spermatogenesis associated 13)
- MTM1 (myotubularin 1)
- FSCN1 (fascin actin-bundling protein 1)
- CRP (C-reactive protein)
- TWF2 (twinfilin actin binding protein 2)
- PPP1R9A (protein phosphatase 1 regulatory subunit 9A)
- IQGAP2 (IQ motif containing GTPase activating protein 2)
- TRPV4 (transient receptor potential cation channel subfamily V member 4)
- DYNC1H1 (dynein cytoplasmic 1 heavy chain 1)
- CDC42 (cell division cycle 42)
- DAG1 (dystroglycan 1)
- ABI1 (abl interactor 1)
- VCAM1 (vascular cell adhesion molecule 1)
- MYO3A (myosin IIIA)
